# GO0051379 epinephrine binding

Organism: Homo sapiens
Source: miEAA, miRWalk GO mature

microRNAs (1):
- hsa-miR-26b-5p
